Curated gene-disease associations, DisGeNET
Organism: Homo sapiens

T-Lymphocytopenia, Idiopathic CD4-Positive: UNC119
T-cell immunodeficiency, congenital alopecia and nail dystrophy: FOXN1
TAKENOUCHI-KOSAKI SYNDROME: CDC42
TARP syndrome: RBM10
TARSAL-CARPAL COALITION SYNDROME: NOG
TELANGIECTASIA, HEREDITARY HEMORRHAGIC, TYPE 5: GDF2
TENORIO SYNDROME: RNF125
TESTICULAR ANOMALIES WITH OR WITHOUT CONGENITAL HEART DISEASE: GATA4
TETRAAMELIA SYNDROME, AUTOSOMAL RECESSIVE: WNT3
THANATOPHORIC DYSPLASIA, TYPE I (disorder): FGFR3
THAUVIN-ROBINET-FAIVRE SYNDROME: FIBP
THIAMINE METABOLISM DYSFUNCTION SYNDROME 5 (EPISODIC ENCEPHALOPATHY TYPE): TPK1
THIOUREA TASTING: TAS2R38
THOC6-related developmental delay-microcephaly-facial dysmorphism syndrome: THOC6
THREE M SYNDROME 3: CCDC8
THROMBOCYTHEMIA 1: CALR, THPO
THROMBOCYTHEMIA 2: MPL
THROMBOCYTHEMIA 3: JAK2
THROMBOCYTOPENIA 1 (disorder): WAS
THROMBOCYTOPENIA 2 (disorder): ANKRD26
THROMBOCYTOPENIA 5: ETV6
THROMBOCYTOPENIA 6: SRC
THROMBOCYTOPENIA, ANEMIA, AND MYELOFIBROSIS: MPIG6B
THROMBOCYTOPENIA, X-LINKED, WITH OR WITHOUT DYSERYTHROPOIETIC ANEMIA: GATA1
THROMBOPHILIA DUE TO ACTIVATED PROTEIN C RESISTANCE (disorder): F5
THROMBOPHILIA DUE TO PROTEIN C DEFICIENCY, AUTOSOMAL RECESSIVE: PROC
THROMBOPHILIA DUE TO PROTEIN S DEFICIENCY, AUTOSOMAL DOMINANT: PROS1
THROMBOPHILIA DUE TO PROTEIN S DEFICIENCY, AUTOSOMAL RECESSIVE: PROS1
THYROID CANCER, NONMEDULLARY, 1: NKX2-1
THYROID CANCER, NONMEDULLARY, 4: FOXE1
THYROID CANCER, NONMEDULLARY, 5: HABP2
THYROID HORMONE RESISTANCE, GENERALIZED, AUTOSOMAL DOMINANT: THRB
THYROID HORMONE RESISTANCE, SELECTIVE PITUITARY: THRB
THYROTOXIC PERIODIC PARALYSIS, SUSCEPTIBILITY TO, 1: CACNA1S
THYROTOXIC PERIODIC PARALYSIS, SUSCEPTIBILITY TO, 2: KCNJ18, SCN4A
THYROTROPIN-RELEASING HORMONE DEFICIENCY: TRH
TIBIAL MUSCULAR DYSTROPHY, TARDIVE: TTN, MYH7
TN POLYAGGLUTINATION SYNDROME, SOMATIC: C1GALT1C1
TNF receptor-associated periodic fever syndrome (TRAPS): TNFRSF1A
TOE SYNDACTYLY, TELECANTHUS, AND ANOGENITAL AND RENAL MALFORMATIONS: CCNQ
